# DNA-binding transcription factor activity

Organism: Schizosaccharomyces pombe
Source: Gene Ontology annotations
Aspect: molecular function
Evidence codes: EXP inferred from experiment; IBA biological aspect of ancestor; IEA electronic annotation; IMP mutant phenotype

A transcription regulator activity that modulates transcription of gene sets via selective and non-covalent binding to a specific double-stranded genomic DNA sequence (sometimes referred to as a motif) within a cis-regulatory region. Regulatory regions include promoters (proximal and distal) and enhancers. Genes are transcriptional units, and include bacterial operons.

Genes annotated directly (5):
- cbf11 (DNA-binding transcription factor, CBF1/Su(H)/LAG-1 family Cbf11): enables, IMP PMID:23555033; IEA
- hsf1 (DNA-binding transcription factor Hsf1): enables, IEA; IBA
- phx1 (DNA-binding transcription factor, stationary phase-specific Phx1): enables, EXP PMID:22646093
- prr1 (stress-responsive DNA-binding transcription factor Prr1): enables, IEA; IBA
- SPOM_SPAC3F10.12C (transcription factor): enables, IEA; IBA

Genes annotated directly: enables, IEA (28):
atf1, atf21, atf31, cbf12, cuf1, cuf2, fep1, fhl1, fil1, fkh2, gaf1, mat1-Mc, mat3-Mc, mei4, ntu2, pap1, pcr1, php2, prt1, sak1, sep1, SPOM_SPBC1773.12, SPOM_SPBC1773.16C, SPOM_SPCC18.03, SPOM_SPCC417.09C,
toe3, toe4, zip1

Genes annotated directly: enables, IBA (4):
gti1, pho7, SPOM_SPCC965.10, reb1

Further genes annotated to more specific terms (57):
- ace2 (DNA-binding transcription factor Ace2)
- adn2 (transcription factor)
- adn3 (transcription factor Adn3)
- ams2 (GATA-type transcription factor Ams2)
- cdc10 (DNA-binding transcription factor, MBF transcription factor complex subunit Cdc10)
- cha4 (transcription factor Cha4)
- dal81 (transcription factor)
- deb1 (DNA-binding transcription factor Deb1/Rdp1)
- esc1 (transcription factor Esc1)
- grt1 (transcription factor Grt1)
- gsf1 (protein gsf1)
- hsr1 (DNA-binding transcription factor Hsr1)
- klf1 (DNA-binding transcription factor, zf-fungal binuclear cluster type Klf1)
- loz1 (zf-C2H2 type transcription factor)
- maf1 (RNA polymerase III-inhibiting protein Maf1)
- map1 (DNA-binding transcription factor, MADS-box Map1)
- mat1-Mi (M-specific transcription factor Mi)
- mbx1 (DNA-binding transcription factor, MADS-box Mbx1)
- mbx2 (MADS-box transcription factor)
- mca1 (transcription factor)
- moc3 (DNA-binding transcription factor Moc3)
- ntu1 (regulatory protein ntu1)
- php3 (CCAAT-binding factor complex subunit Php3)
- php5 (CCAAT-binding factor complex histone fold subunit Php5)
- prz1 (calcineurin-responsive transcription factor Prz1)
- res1 (MBF transcription factor complex subunit Res1)
- res2 (MBF transcription factor complex subunit Res2)
- rst2 (DNA-binding transcription factor, glucose starvation sensing, Rst2)
- rsv1 (DNA-binding transcription repressor Rsv1)
- rsv2 (DNA-binding transcription factor Rsv2)
- scr1 (DNA-binding transcription repressor, glucose sensing, Scr1)
- sfp1 (transcription factor Sfp1)
- SPOM_SPAC11D3.11C (Zn(II)2Cys6 transcription factor domain-containing protein)
- SPOM_SPAC11D3.17 (DNA-binding transcription factor, zf-fungal binuclear cluster type)
- SPOM_SPAC1327.01C (transcription factor)
- SPOM_SPAC1F7.11C (transcription factor)
- SPOM_SPAC25B8.11 (transcription factor)
- SPOM_SPAC2H10.01 (transcription factor)
- SPOM_SPAC3C7.04 (transcription factor)
- SPOM_SPAC3H8.08C (transcription factor)
- SPOM_SPBC1348.12 (DNA-binding transcription factor)
- SPOM_SPBC16G5.17 (transcription factor)
- SPOM_SPBC530.11C (transcription factor)
- SPOM_SPBC56F2.05C (transcription factor)
- SPOM_SPCC320.03 (transcription factor)
- SPOM_SPCC757.04 (transcription factor)
- SPOM_SPCC777.02 (transcription factor)
- sre1 (transcription factor Sre1)
- sre2 (membrane-tethered transcription factor)
- stb3 (DNA-binding transcription factor Stb3)
- ste11 (DNA-binding transcription factor Ste11)
- teb1 (Myb family telomere binding protein)
- thi1 (DNA-binding transcription factor Thi1)
- thi5 (DNA-binding transcription factor Thi5)
- toe1 (protein toe1)
- toe2 (protein toe2)
- zas1 (transcription regulator Zas1)

Identifier: GO:0003700
Synonyms: DNA binding transcription factor activity; gene-specific transcription factor activity; sequence-specific DNA binding transcription factor activity
Parent terms: is a transcription regulator activity
Child terms with annotated genes: DNA-binding transcription factor activity, RNA polymerase II-specific (92); DNA-binding transcription activator activity (49); DNA-binding transcription repressor activity (9)
